# ip3

Organism: Homo sapiens
Source: Harmonizome dataset GeneRIF Biological Term Annotations
Set type: biological term
Association: gene-biological term associations from literature-supported statements describing functions of genes
Measurement: association by literature curation

Genes (25):
- TRPV4 (transient receptor potential cation channel subfamily V member 4)
- ERLIN1 (ER lipid raft associated 1)
- PLCG1 (phospholipase C gamma 1)
- EGF (epidermal growth factor)
- CD38 (CD38 molecule)
- TLR7 (toll like receptor 7)
- TRPC3 (transient receptor potential cation channel subfamily C member 3)
- CHRM3 (cholinergic receptor muscarinic 3)
- ITPR2 (inositol 1,4,5-trisphosphate receptor type 2)
- RNF170 (ring finger protein 170)
- ITPR1 (inositol 1,4,5-trisphosphate receptor type 1)
- ADCY6 (adenylate cyclase 6)
- ITPRIP (inositol 1,4,5-trisphosphate receptor interacting protein)
- ADORA2A (adenosine A2a receptor)
- TACR3 (tachykinin receptor 3)
- TACR2 (tachykinin receptor 2)
- PIP5K1C (phosphatidylinositol-4-phosphate 5-kinase type 1 gamma)
- ITPR3 (inositol 1,4,5-trisphosphate receptor type 3)
- PLAT (plasminogen activator, tissue type)
- ERLIN2 (ER lipid raft associated 2)
- BCL2 (BCL2 apoptosis regulator)
- PPP3CC (protein phosphatase 3 catalytic subunit gamma)
- TACR1 (tachykinin receptor 1)
- HTR3A (5-hydroxytryptamine receptor 3A)
- ADORA1 (adenosine A1 receptor)
